Compound: Isoorientin
Species: Homo sapiens
Database: DSigDB
Evidence: PubChem bioassay activity

Targets (7):
- ABL1 (ABL proto-oncogene 1, non-receptor tyrosine kinase)
- GFER (growth factor, augmenter of liver regeneration)
- POLI (DNA polymerase iota): Potency 28.1838 uM
- POLK (DNA polymerase kappa): Potency 19.9526 uM
- PSIP1 (PC4 and SRSF1 interacting protein 1)
- RACGAP1 (Rac GTPase activating protein 1): IC50 40.92 uM
- RIN1 (Ras and Rab interactor 1)
